trunk curl
Mus musculus (genes given as human orthologs), Harmonizome dataset MPO Gene-Phenotype Associations

posture of the trunk in a curled position (Mammalian Phenotype Ontology, MP_0001512)

Link: http://www.informatics.jax.org/searches/Phat.cgi?id=MP:0001512
Set type: phenotype
Association: gene-phenotype associations from phenotyping studies of knockout mice
Measurement: association by various assays depending on phenotype

Genes (15):
FBXO45, MYO7A, CHD7, SLC12A5, PHYH, CHRNG, ELMOD1, PEX2, DSCAM, NDUFS4, MTA3, CDH23, MIR96, CYBA, USH1C
